Organism: Homo sapiens
Source: Enrichr library lncHUB lncRNA Co-Expression
Set type: genes whose expression correlates most with the named gene across public RNA-seq samples
Resource: https://amp.pharm.mssm.edu/lnchub/

Genes (100):
PKP1, KRT5, GSDMC, FAM110A, COL17A1, TMEM40, S100A2, NECTIN1, RHOV, KRT16, HOXC11, PNLIPRP3, KRTDAP, CDH3, IPPK, SACK1A, THSD1, NIPAL4, FAT2, KRT14, HES2, BNC1, HOXC13, GJB6, CENPP,
PKP3, CLCA2, HCAR2, NKPD1, KRT6B, KRT6C, LGALS7, RHOD, XG, MEAK7, TP53AIP1, DSC3, TINCR, GJB2, CLTB, TUBA4A, TYMP, GPR87, CNOT12, ULBP2, SERPINB5, KLC3, PPP1R13L, ANXA8, N4BP1,
TENM2, PEDS1, GM2A, PGLYRP4, RARG, IL20RB, BICD2, PROM2, LGALS7B, IRF6, TMEM45A, GJB3, DSG3, HR, CAPNS2, SACK1G, ARSI, KRT79, FABP5, CYP27C1, KCTD11, TRIM29, DUSP7, TUBB6, SOX15,
GNA15, PTGFRN, ANXA8L1, DSP, KRT75, LYPD3, TMEM154, GJB5, S1PR5, KRT17, MICALL1, ADGRF4, S100A16, PERP, SDR9C7, S100A7, WDR53, SFN, CERS3, SACK1C, LY6D, IFFO2, ATP1B3, KRT6A, CLMB

Gene list: HOXC13-AS
